ZNF248 (zinc finger protein 248)
Homo sapiens, ChEA3 tissue library, lymphatic

Content: genes co-expressed with the factor in samples of this tissue

Co-expressed genes (300):
WDR5B, THUMPD1, PTCD2, ZNF84, ELMOD2, ZNF441, MFSD8, ZNF33A, PHIP, ZNF621, ZBTB37, TBL1XR1, LTN1, ZNF680, FAM111A, BDP1, ZSCAN23, ZNF615, EPM2AIP1, SCAF11, NUFIP2, POLI, CARF, FAM135A, TRPM7,
APPL2, ZNF678, CREBZF, THOC2, ZNF33BP1, RCOR3, GTF2H2B, SECISBP2L, ZNF559, ESCO1, SLC33A1, ZNF507, MORC3, LRBA, ABHD10, ZFP62, FAN1, TRNT1, NHLRC3, ZBTB41, AC026348.1, PRKAA1, GS1-124K5.2, DMXL1, PGBD2,
MON2, SLC39A6, PMS2, GIN1, USP33, UBA5, COG3, RALGAPA1, FAM120C, ATRX, PPP3CA, CILK1, ZNF776, PRKACB, TTC14, DBT, SIKE1, SPG11, CMTR2, OMA1, SNRNP48, ANGEL2, ZNF616, SLX4IP, UFL1,
RP11-1264N5.1, BNIP3P39, RP11-241F15.10, CFAP69, SMC5, DEUP1, NKTR, ZNF610, EEF1B2P8, BNIP3P8, ZNF682, RP3-405J10.5, PPP1R12A, ZNF577, RLN1, AC003989.3, KDM6A, STX19, SF3B1, AMELX, AC142525.1, ZNF559-ZNF177, MKRN2OS, CDK19, RLN2,
ZNF836, ZNF397, IBTK, ZNF480, AC003989.4, TTC12, RP11-498E11.2, CEP44, RP11-678L1.1, GPRIN2, PURA, GTF2H2, USP9Y, ANKMY2, ANAPC5, XIAP, CCNJP2, AP1G1, POTEI, RP1-206D15.5, RP11-744O11.2, STEAP2, RP11-241F15.3, CRYZP1, MRE11,
MAGEA3, ZNF181, ZNF12, MAGEA2, EFL1P2, GRK1, DHX15, RP11-178C3.6, AC136352.3, RBBP8NL, CEP97, RP11-433A19.2, AC133551.1, SRD5A1, RP11-810K23.9, ALG10B, N4BP2L2, DHX36, PATE3, TMEFF2, CDS1, PRP4K, GAGE12F, GAGE12G, CDC42EP3P1,
CNTNAP4, NF1P2, CARS1P2, AFG1L, TP53TG3F, KRR1, MAGEA12, DENND1B, RP11-810K23.10, GPR158, PNISR, RP11-137L10.5, OCLN, DZIP3, VCY, VCY1B, HTR2C, ZNF561, FOXA1, ICE2, HOXB13, RP11-20I6.1, PTP4A1P3, CEP162, CREB3L4,
ZNF253, FBXO22, RABL3, ARHGEF26, SETDB2, ZNF195, IGHV1OR15-6, BARD1, POLR2B, EPHA6, OR13K1P, ZSCAN30, ZNF91, KICS2, OR7E91P, CCDC14, COX7B2, ZDHHC21, TRAPPC6B, MME, PLEKHB1, SACK1A, SDAD1, CDK4P1, RP11-835E18.4,
AC124312.1, UBE3A, PCMTD1, SLC25A36, CTAGE7P, CCNT2, RP1-39G22.4, ATR, RP11-255H23.5, VDAC2P1, RP11-40A7.2, PDS5B, ZNF519P3, MTX3, ORC2, ZNF780A, OR8D1, TLCD4-RWDD3, FKTN, OR8D2, RBM45, TIGD7, USP24P1, NAA16, DTD2,
SERF1B, RANBP3L, PPWD1, OR52E7P, MKLN1, ETAA1, PATJ, ZSCAN12, KRABD5, ATP2B1, MAGEA6, KRTCAP3, IL1RAPL1, ZBTB1, RP11-1J11.1, MBLAC2, RP11-420K10.1, SENP6, RP11-419C19.3, GTF2IP3, CTC-559E9.6, ZNF493, DNAJB14, ZNF138, RAB6C,
CNEP1R1, EPPIN, AC009237.2, OR7E96P, ZNF207, RP11-566K19.11, PLGRKT, DCAF17, TECRL, UHMK1, SNX18P1Y, CPSF6, CCDC186, TMEM125, ERI2, RIF1, TCEANC2, RP11-296O14.2, TAFA2, S100PBP, ZNF708, PPFIA2, ZNF841, TRMT13, RCBTB1,
NAPEPLD, NF1P9, ANKRD49, ZNF528, KBTBD7, LIG3, HSPA8P14, DOP1A, AMMECR1, PEG3, SMARCAD1, RP11-497H16.8, RP11-429A20.2, MTCO1P29, NAA25, MICU2, RAB19, MFN1, PHF2P2, SELENOI, SCOCP1, ZNG1A, ZC3H11A, NF1P1, CSAG4
